MP_INCREASED_CELLULAR_RESPONSE_TO_DNA_DAMAGING_AGENT
Mus musculus, MSigDB 2026.2.Mm, Mammalian Phenotype Ontology

decrease in the dose of DNA damaging agent required to induce cellular changes or increase in the severity of cellular changes induced by a DNA damaging agent

Exact source: MP:0014821

Members (26):
Abraxas1, Abraxas2, Aktip, Atmin, Atr, Bard1, Brip1, Chd2, Ddias, Ercc4, Fan1, Fancc, Fancd2, Fanci, Fancm, Fen1, Mtf1, Pole4, Prkdc, Rfwd3, Sirt6, Smc1a, Tigar, Trp53, Trp53bp1,
Vcpip1
